Organism: Drosophila melanogaster
Source: Gene Ontology annotations
Aspect: cellular component
Evidence codes: NAS non-traceable author statement

Genes annotated directly (6):
- arm (armadillo): part of, NAS PMID:28296634
- Chi (Chip): part of, NAS PMID:28296634
- lgs (legless): part of, NAS PMID:28296634
- pan (pangolin): part of, NAS PMID:28296634
- pygo (pygopus): part of, NAS PMID:28296634
- Ssdp (Sequence-specific single-stranded DNA-binding protein): part of, NAS PMID:28296634

GO term: enhanceosome
A protein-DNA complex formed by the association of a distinct set of general and specific transcription factors with a region of enhancer DNA. The cooperative assembly of an enhanceosome confers specificity of transcriptional regulation.
Identifier: GO:0034206
Parent terms: is a protein-DNA complex
